Organism: Pseudomonas aeruginosa PAO1
Source: iModulonDB, dataset precise364
Method: independent component analysis of an RNA expression compendium
Expression variance explained: 0.67%

Member genes:
- cysA (PA0280): sulfate.thiosulfate ABC transporter ATP-binding protein CysA [Inorganic ion transport and metabolism]
- cysW (PA0281): sulfate transporter CysW [Inorganic ion transport and metabolism]
- PA2085: ring-hydroxylating dioxygenase small subunit [Secondary metabolites biosynthesis, transport, and catabolism]
- PA2086: epoxide hydrolase [Function unknown]
- PA2087: hypothetical protein
- PA2090: hypothetical protein [Energy production and conversion]
- PA2204: ABC transporter [Amino acid transport and metabolism]
- PA2307: ABC transporter permease [Inorganic ion transport and metabolism]
- PA2308: ABC transporter ATP-binding protein [Inorganic ion transport and metabolism]
- PA2328: hypothetical protein [Inorganic ion transport and metabolism]
- PA2597: hypothetical protein [Lipid transport and metabolism]
- PA3441: molybdopterin-binding protein [Coenzyme transport and metabolism]
- PA3442: aliphatic sulfonates ABC transporter ATP-binding subunit [Inorganic ion transport and metabolism]
- PA3443: ABC transporter permease [Inorganic ion transport and metabolism]
- PA3444: alkanesulfonate monooxygenase [Energy production and conversion]
- PA3445: hypothetical protein [Inorganic ion transport and metabolism]
- PA3447: ABC transporter ATP-binding protein [Inorganic ion transport and metabolism]
- PA3448: ABC transporter permease [Intracellular trafficking, secretion, and vesicular transport]
- tauD (PA3935): taurine dioxygenase [Secondary metabolites biosynthesis, transport, and catabolism]
- PA3936: taurine ABC transporter permease [Inorganic ion transport and metabolism]
- PA3937: taurine ABC transporter ATP-binding protein [Inorganic ion transport and metabolism]
- PA4191: iron/ascorbate oxidoreductase [Energy production and conversion]
- PA4192: ABC transporter ATP-binding protein [Amino acid transport and metabolism]
- PA5383: hypothetical protein [Function unknown]

iModulon: CysB-1 iModulon
Regulator: YdfF or CysB
Function: Sulfonate utilization operons
Category: Metal Homeostasis
Overlap with the known regulon: precision 29%, recall 54%
